negative regulation of RNA export from nucleus
Homo sapiens, Gene Ontology annotations

Any process that stops, prevents, or reduces the frequency, rate or extent of the directed movement of RNA from the nucleus into the cytoplasm.

Identifier: GO:0046832
Synonyms: down regulation of RNA export from nucleus; down-regulation of RNA export from nucleus; downregulation of RNA export from nucleus; negative regulation of RNA export from cell nucleus; negative regulation of RNA export out of nucleus; negative regulation of RNA transport from nucleus to cytoplasm
Parent terms: is a negative regulation of nucleobase-containing compound transport; is a negative regulation of nucleocytoplasmic transport; is a regulation of RNA export from nucleus
Regulates: negatively regulates RNA export from nucleus
Aspect: biological process
Evidence codes: IDA direct assay; IMP mutant phenotype

Genes annotated directly (3):
- TPR (translocated promoter region, nuclear basket protein): involved in, IMP PMID:21613532; IDA PMID:22253824
- NUP153 (nucleoporin 153): involved in, IDA PMID:22253824
- DDX39A (DExD-box helicase 39A): involved in, IDA (part of negative regulation of innate immune response) PMID:32393512
